protein prenyltransferase activity
Sus scrofa, Gene Ontology annotations

Catalysis of the covalent addition of an isoprenoid group such as a farnesyl or geranylgeranyl group via thioether linkages to a cysteine residue in a protein.

Identifier: GO:0008318
Parent terms: is a prenyltransferase activity; is a catalytic activity, acting on a protein
Child terms with annotated genes: protein farnesyltransferase activity (2); protein geranylgeranyltransferase activity (3)
Aspect: molecular function
Evidence codes: IEA electronic annotation

Genes annotated directly: enables, IEA (5):
PGGT1B, PTAR1, RABGGTA, FNTA, FNTB
